Organism: Macaca mulatta
Source: Gene Ontology annotations
Aspect: biological process
Evidence codes: IBA biological aspect of ancestor; IEA electronic annotation

Genes annotated directly (1):
- DBX1 (developing brain homeobox 1): involved in, IBA; IEA

Further genes annotated to more specific terms (10):
TBX20, DLL4, MNX1, SOX13, DRAXIN, ASCL1, LMO4, FOXN4, LHX1, LHX5

GO term: cell differentiation in spinal cord
The process in which relatively unspecialized cells acquire specialized structural and/or functional features that characterize the cells of the spinal cord. Differentiation includes the processes involved in commitment of a cell to a specific fate.
Identifier: GO:0021515
Parent terms: is a cell differentiation; part of spinal cord development
Child terms with annotated genes: ventral spinal cord interneuron differentiation (3); spinal cord motor neuron differentiation (3); spinal cord association neuron differentiation (2); commissural neuron differentiation in spinal cord (1); spinal cord oligodendrocyte cell differentiation (1)
